motor neuron migration
Danio rerio, FishEnrichr library Phenotype GeneRIF Predicted zscore

Set type: genes predicted for the term from their co-expression with genes already linked to it

Genes (95):
- tnpo2a (transportin 2a)
- cdc6 (cell division cycle 6 homolog (S. cerevisiae))
- ephb4a (eph receptor B4a)
- uhrf1 (ubiquitin-like with PHD and ring finger domains 1)
- cers2b (ceramide synthase 2b)
- ptch2 (patched 2)
- rad21a (RAD21 cohesin complex component a)
- ajuba (ajuba LIM protein)
- smarca4a (SWI/SNF related BAF chromatin remodeling complex subunit ATPase 4a)
- heg1 (heart development protein with EGF like domains 1)
- flt1 (fms related receptor tyrosine kinase 1)
- trpv4 (transient receptor potential cation channel, subfamily V, member 4)
- arf1 (ARF GTPase 1)
- ccnd1 (cyclin D1)
- smarcc1a (SWI/SNF related BAF chromatin remodeling complex subunit C1a)
- kdr (kinase insert domain receptor (a type III receptor tyrosine kinase))
- dock1 (dedicator of cytokinesis 1)
- pwp2h (PWP2 small subunit processome component)
- acvr1l (activin A receptor, type 1 like)
- eftud2 (elongation factor Tu GTP binding domain containing 2)
- ephb4b (eph receptor B4b)
- cdc25b (cell division cycle 25B)
- notch1b (notch receptor 1b)
- ttk (ttk protein kinase)
- qkia (QKI, KH domain containing, RNA binding a)
- ctcf (CCCTC-binding factor (zinc finger protein))
- rbpja (recombination signal binding protein for immunoglobulin kappa J region a)
- pard6gb (par-6 family cell polarity regulator gamma b)
- heatr1 (HEAT repeat containing 1)
- gja9b (gap junction protein alpha 9b)
- gli2b (GLI family zinc finger 2b)
- nipblb (NIPBL cohesin loading factor b)
- itga5 (integrin subunit alpha 5)
- kdm6ba (lysine demethylase 6Ba)
- sox11b (SRY-box transcription factor 11b)
- ezh2 (enhancer of zeste 2 polycomb repressive complex 2 subunit)
- ddx39ab (DExD-box helicase 39Ab)
- fgfr1a (fibroblast growth factor receptor 1a)
- cdh5 (cadherin 5)
- esco2 (establishment of sister chromatid cohesion N-acetyltransferase 2)
- grhl3 (grainyhead like transcription factor 3)
- nanog (nanog homeobox)
- cemip2 (cell migration inducing hyaluronidase 2)
- rbmx (RNA binding motif protein X-linked)
- ctnna1 (catenin alpha 1)
- amotl2a (angiomotin like 2a)
- dld (deltaD)
- has2 (hyaluronan synthase 2)
- scrib (scribble planar cell polarity protein)
- chd7 (chromodomain helicase DNA binding protein 7)
- snai1a (snail family zinc finger 1a)
- aspm (assembly factor for spindle microtubules)
- tdgf1 (teratocarcinoma-derived growth factor 1)
- frem1b (Fras1 related extracellular matrix 1b)
- lamb1a (laminin subunit beta 1a)
- fbl (fibrillarin rRNA 2'-O-methyltransferase)
- ror2 (receptor tyrosine kinase-like orphan receptor 2)
- hcfc1a (host cell factor C1a)
- kdrl (kinase insert domain receptor like)
- pou5f3 (POU domain, class 5, transcription factor 3)
- lama1 (laminin subunit alpha 1)
- cdt1 (chromatin licensing and DNA replication factor 1)
- gspt1l (G1 to S phase transition 1, like)
- gpc4 (glypican 4)
- elavl1a (ELAV like RNA binding protein 1a)
- etv4 (ETS variant transcription factor 4)
- znf574 (zinc finger protein 574)
- fzd7b (frizzled class receptor 7b)
- epb41l5 (erythrocyte membrane protein band 4.1 like 5)
- alcamb (activated leukocyte cell adhesion molecule b)
- rac1a (Rac family small GTPase 1a)
- ncaph (non-SMC condensin I complex, subunit H)
- sall4 (spalt-like transcription factor 4)
- igf2bp1 (insulin like growth factor 2 mRNA binding protein 1)
- yap1 (Yes1 associated transcriptional regulator)
- ncapd2 (non-SMC condensin I complex, subunit D2)
- ssrp1a (structure specific recognition protein 1a)
- dvl2 (dishevelled segment polarity protein 2)
- lft1 (lefty1)
- sae1 (SUMO1 activating enzyme subunit 1)
- krt8 (keratin 8)
- akap12b (A-kinase anchoring protein 12b)
- lfng (LFNG O-fucosylpeptide 3-beta-N-acetylglucosaminyltransferase)
- smo (smoothened, frizzled class receptor)
- dtl (denticleless E3 ubiquitin protein ligase adapter)
- pak4 (p21 protein (Cdc42/Rac)-activated kinase 4)
- ctnnb2 (catenin, beta 2)
- racgap1 (Rac GTPase activating protein 1)
- pnn (pinin, desmosome associated protein)
- nucleolin (nucleolin multifunctional protein)
- tbx16 (T-box transcription factor 16)
- cxadr (CXADR cell adhesion molecule)
- smad5 (SMAD family member 5)
- hdac1 (histone deacetylase 1)
- rarab (retinoic acid receptor, alpha b)
